# CLDN4

Organism: Homo sapiens
Source: miEAA, miRTarBase mature

microRNAs (72):
- hsa-miR-4324
- hsa-miR-6838-3p
- hsa-miR-4271
- hsa-miR-5008-5p
- hsa-miR-491-5p
- hsa-miR-335-5p
- hsa-miR-762
- hsa-miR-6511a-5p
- hsa-miR-3144-5p
- hsa-miR-759
- hsa-miR-612
- hsa-miR-6810-5p
- hsa-miR-6780b-5p
- hsa-miR-6758-5p
- hsa-miR-4668-5p
- hsa-miR-6856-5p
- hsa-miR-6829-5p
- hsa-miR-3187-5p
- hsa-miR-6860
- hsa-miR-1296-3p
- hsa-miR-3620-5p
- hsa-miR-4652-5p
- hsa-miR-3125
- hsa-miR-4741
- hsa-miR-4725-3p
- hsa-miR-4316
- hsa-miR-939-3p
- hsa-miR-2467-3p
- hsa-miR-1285-3p
- hsa-miR-544b
- hsa-miR-5693
- hsa-miR-330-3p
- hsa-miR-3928-3p
- hsa-miR-1200
- hsa-miR-3916
- hsa-let-7e-5p
- hsa-miR-4649-3p
- hsa-miR-4656
- hsa-miR-1587
- hsa-miR-4675
- hsa-miR-4710
- hsa-miR-2110
- hsa-miR-6859-5p
- hsa-miR-3926
- hsa-miR-6089
- hsa-miR-7706
- hsa-miR-4481
- hsa-miR-1827
- hsa-miR-4692
- hsa-miR-4514
- hsa-miR-522-3p
- hsa-miR-3677-5p
- hsa-miR-4745-5p
- hsa-miR-4487
- hsa-miR-6511b-5p
- hsa-miR-6811-5p
- hsa-miR-4717-5p
- hsa-miR-4797-5p
- hsa-miR-548s
- hsa-miR-4694-3p
- hsa-miR-5189-5p
- hsa-miR-1324
- hsa-miR-5001-5p
- hsa-miR-224-3p
- hsa-miR-4492
- hsa-miR-4495
- hsa-miR-4498
- hsa-miR-3191-3p
- hsa-miR-378g
- hsa-miR-3158-5p
- hsa-miR-1910-3p
- hsa-miR-3166
